MRFAP1 (Homo sapiens): relations recorded in curated interaction databases

MRFAP1 interacts with A2M (IntAct) [PMID 32814053]; ABI1 (IntAct/BioGRID) [PMID 23414517]; ABI2 (IntAct/BioGRID) [PMID 32296183]; ABI3 (IntAct/BioGRID) [PMID 32296183]; ABITRAM (BioGRID) [PMID 33961781]; ACTB (BioGRID) [PMID 35271311]; ACTG1 (BioGRID) [PMID 35271311]; APBB2 (IntAct) [PMID 32814053]; ATXN1 (IntAct) [PMID 32814053]; BAP1 (BioGRID) [PMID 35446349]; BRD8 (BioGRID) [PMID 24981860]; BRK1 (IntAct/BioGRID) [PMID 32296183, 32814053]; C14orf93 (IntAct/BioGRID) [PMID 25416956, 33961781]; C3orf62 (IntAct/BioGRID) [PMID 25416956]; C8orf33 (IntAct/BioGRID) [PMID 21900206]; CACNA1B (IntAct) [PMID 17353931]; CAVIN3 (IntAct/BioGRID) [PMID 32296183, 33961781]; CCDC146 (IntAct/BioGRID) [PMID 32296183]; CENPS (BioGRID) [PMID 33961781]; CEP97 (BioGRID) [PMID 33961781]; CLUAP1 (BioGRID) [PMID 29615496]; CORO1C (BioGRID) [PMID 22038470]; CUL4A (BioGRID) [PMID 22038470]; CUL4B (BioGRID) [PMID 22038470]; DCAF1 (BioGRID) [PMID 22038470].
MRFAP1 interacts with DCDC2 (IntAct/BioGRID) [PMID 25416956]; DNAJB5 (IntAct/BioGRID) [PMID 23414517]; DNAJB6 (IntAct) [PMID 32814053]; DNM2 (IntAct) [PMID 32814053]; DPP9 (BioGRID) [PMID 33961781]; DPY30 (IntAct/BioGRID) [PMID 32296183]; E2F4 (BioGRID) [PMID 35253629]; EGLN3 (BioGRID) [PMID 26972000]; EMSY (BioGRID) [PMID 24981860]; EPB41L4B (BioGRID) [PMID 33961781]; EVL (BioGRID) [PMID 33961781]; FBXW8 (BioGRID) [PMID 29228602]; FCHSD2 (IntAct/BioGRID) [PMID 32296183]; FZR1 (BioGRID) [PMID 33306668]; GATAD1 (BioGRID) [PMID 24981860]; GDAP1 (IntAct) [PMID 32814053]; GOLGA8F (IntAct/BioGRID) [PMID 25416956]; GOLGA8G (IntAct/BioGRID) [PMID 25416956]; HAUS1 (BioGRID) [PMID 33961781]; HRAS (IntAct) [PMID 32814053]; HTT (IntAct/BioGRID) [PMID 23275563, 32814053]; HUWE1 (BioGRID) [PMID 22038470]; IK (BioGRID) [PMID 33961781]; KAT2B (BIND) [PMID 15604093]; KDM5C (BioGRID) [PMID 33961781].
MRFAP1 interacts with KIF1B (IntAct) [PMID 32814053]; KIFC3 (IntAct/BioGRID) [PMID 32296183]; KLF11 (IntAct) [PMID 32814053]; L3MBTL2 (BioGRID) [PMID 33961781]; LUC7L2 (BioGRID) [PMID 33961781]; MAP1LC3B (IntAct/BioGRID) [PMID 21900206]; MED4 (IntAct/BioGRID) [PMID 25281560]; MORF4L1 (IntAct/BioGRID/HPRD) [PMID 11500496, 12397079, 16407074, 17008723, 17353931, 17573780 and 9 more]; MORF4L2 (IntAct/BioGRID/HPRD) [PMID 14506250, 17353931, 17573780, 21516116, 22038470, 25416956 and 3 more]; MRFAP1L1 (IntAct/BioGRID) [PMID 25416956, 32296183, 33961781]; MRGBP (BioGRID) [PMID 17573780, 24981860]; MTIF3 (IntAct/BioGRID) [PMID 32296183]; MYC (BioGRID) [PMID 36424410]; OTUB1 (BioGRID) [PMID 22038470]; PADI4 (BioGRID) [PMID 33961781]; PALB2 (BioGRID) [PMID 24981860]; PAM16 (IntAct/BioGRID) [PMID 21900206]; PCBD2 (IntAct/BioGRID) [PMID 32296183]; PCNT (IntAct) [PMID 35914814]; PHF12 (BioGRID) [PMID 24981860]; POLR2J (BioGRID) [PMID 33961781]; PRAP1 (IntAct/BioGRID) [PMID 32296183]; PRKAA2 (IntAct/BioGRID) [PMID 32296183]; PRPS1 (IntAct) [PMID 32814053]; PSEN1 (IntAct) [PMID 32814053].
MRFAP1 interacts with PTOV1 (BioGRID) [PMID 33961781]; RB1 (BioGRID/HPRD) [PMID 11500496, 12397079]; RBL1 (IntAct) [PMID 17353931]; RIGI (BioGRID) [PMID 32513696]; RNF151 (BioGRID) [PMID 33961781]; RPA3 (IntAct) [PMID 17353931]; RPL22 (BioGRID) [PMID 22038470]; S100P (BioGRID) [PMID 33961781]; SDCBP (IntAct/BioGRID) [PMID 32296183]; SH2D4A (IntAct/BioGRID) [PMID 32296183]; SIN3B (BioGRID) [PMID 24981860]; SMU1 (IntAct/BioGRID) [PMID 32296183]; SPRED1 (IntAct) [PMID 32814053]; SUV39H2 (IntAct/BioGRID) [PMID 23455924]; TEX11 (IntAct/BioGRID) [PMID 30217970, 32296183]; TK1 (IntAct/BioGRID) [PMID 21900206]; TOR1A (IntAct) [PMID 32814053]; TPM2 (IntAct/BioGRID) [PMID 32296183]; TRIM47 (IntAct/BioGRID) [PMID 32296183]; TRMT1 (BioGRID) [PMID 33961781]; TRRAP (IntAct) [PMID 17353931]; TSC1 (IntAct) [PMID 32814053]; TXN (IntAct/BioGRID) [PMID 32296183]; TXN2 (IntAct/BioGRID) [PMID 32296183]; UBE2O (BioGRID) [PMID 36273042].
MRFAP1 interacts with UBR5 (BioGRID) [PMID 22038470]; UBTD1 (IntAct/BioGRID) [PMID 32296183]; UQCC2 (IntAct/BioGRID) [PMID 32296183]; VCP (BioGRID) [PMID 22038470]; WASHC1 (BioGRID) [PMID 32296183]; WFS1 (IntAct) [PMID 32814053]; ZDHHC17 (IntAct/BioGRID) [PMID 24705354]; ZNF655 (IntAct/BioGRID) [PMID 32296183]; ZRANB1 (BioGRID) [PMID 35944360].
MRFAP1 is in a complex with MORF4L1 (CORUM) [PMID 11500496, 12397079]; RB1 (CORUM) [PMID 11500496, 12397079].